# selenocysteine lyase activity

Organism: Xenopus tropicalis
Source: Gene Ontology annotations
Aspect: molecular function
Evidence codes: IEA electronic annotation

Catalysis of the reaction: L-selenocysteine + reduced acceptor = hydrogen selenide + L-alanine + acceptor.

Genes annotated directly (1):
- scly (selenocysteine lyase): enables, IEA

Identifier: GO:0009000
Parent terms: is a carbon-sulfur lyase activity
